Thrombus
Homo sapiens, Harmonizome dataset DisGeNET Gene-Phenotype Associations

Link: https://www.disgenet.org/browser/0/1/0/C0087086
Set type: phenotype
Association: gene-phenotype associations curated from genetic association studies
Measurement: genetic association by data aggregation from genome-wide association and other genetic association studies

Genes (45):
AGT, BDKRB2, CD2, CRP, CYP2C19, CYP3A5, EPO, F10, F2, F3, F5, F9, FCGR2A, FGA, FLT3, FUT4, GAS6, GP1BA, GUCY1A1, HGF, HMOX1, KLF4, KLKB1, MAS1, MERTK,
P2RY1, P2RY12, PDE3A, PF4, PLAT, PLAU, PODXL, PROC, PROS1, PTGER3, PTGS2, SELP, SERPINC1, SERPINE1, SIRT1, THBD, TNF, TYRO3, VKORC1, VWF
